Organism: Homo sapiens
Source: KEA3, Cheng.KSIN library
Content: kinase-substrate interactions compiled by Cheng and colleagues

Substrates (25):
SRXN1, HLCS, ZHX1, DAXX, NFATC1, APLP2, ETS1, PRKCD, SF3B1, APP, CBL, HNRNPK, MDM4, MYC, ZYX, SARS1, ASAP3, ASAP2, MDM2, ATN1, UBB, ATF2, STUB1, MEF2A, MTA1

Kinase: MAPK10 (mitogen-activated protein kinase 10)
